GO term: negative regulation of natural killer cell mediated cytotoxicity
Species: Sus scrofa
Database: Gene Ontology annotations
Description: Any process that stops, prevents, or reduces the rate of natural killer mediated cytotoxicity.
Identifier: GO:0045953
Synonyms: down regulation of natural killer cell mediated cytotoxicity; down-regulation of natural killer cell mediated cytotoxicity; downregulation of natural killer cell mediated cytotoxicity; negative regulation of natural killer cell mediated cell death; negative regulation of natural killer cell mediated cell killing; negative regulation of NK cell mediated cell death
Parent terms: is a negative regulation of leukocyte mediated cytotoxicity; is a negative regulation of natural killer cell mediated immunity; is a regulation of natural killer cell mediated cytotoxicity
Regulates: negatively regulates natural killer cell mediated cytotoxicity
Child terms with annotated genes: negative regulation of natural killer cell mediated cytotoxicity directed against tumor cell target (2); protection from natural killer cell mediated cytotoxicity (1)
Aspect: biological process
Evidence codes: IEA electronic annotation

Genes annotated directly: involved in, IEA (6):
TIGIT INPP5D NECTIN4 CLEC12B ARRB2 KLRD1

Further genes annotated to more specific terms (3):
- HAVCR2 (hepatitis A virus cellular receptor 2)
- TGFB1 (transforming growth factor beta 1)
- SERPINB9 (serpin family B member 9)
